Set: PMC4636226-pone.0141171.s004.xls-Genes UP mRNA-Unnamed 28
Species: Homo sapiens
Database: Enrichr library Rummagene signatures
Study: PMC4636226
Set type: gene sets mined from supplementary tables of open-access papers
Resource: https://rummagene.com/

Labelled up (64):
A1BG, ACTN1, ADTRP, ANTKMT, CCNL1, CD55, CD79B, CD8B, CD8B2, CEMIP2, CENPK, CISH, CLK1, CSRNP1, CTSG, DACT1, DEFA5, DUSP1, ELANE, FAM13A, FOS, GADD45A, GPR171, HBA1, HBA2,
HBB, HBD, HBE1, HLA-DRA, IFI27, IFI27L1, IFI27L2, IFNGR2, IFRD1, IL2RA, JUN, JUNB, LYZ, MPO, MYB, NFKBIZ, NR4A2, OSM, PDE4B, PER1, PIM1, PRTN3, RHOH, S100A8, S100A9,
SELENOH, SESN1, SGK1, SH3YL1, SOCS1, SOCS2, SRGN, TAMALIN, TCL1A, TRAT1, UGCG, YBEY, ZNF585A, ZNF585B
